# Diabetic Neuropathies

Organism: Homo sapiens
Source: DisGeNET, all sources
Class: Disease or Syndrome

Score 0.3 or more (15):
- INSR (insulin receptor)
- CASP3 (caspase 3)
- TLR4 (toll like receptor 4)
- TGFB1 (transforming growth factor beta 1)
- CAT (catalase)
- HGF (hepatocyte growth factor)
- NTF3 (neurotrophin 3)
- AKR1B1 (aldo-keto reductase family 1 member B)
- CHRM2 (cholinergic receptor muscarinic 2)
- GRM5 (glutamate metabotropic receptor 5)
- LEPR (leptin receptor)
- MME (membrane metalloendopeptidase)
- MMP2 (matrix metallopeptidase 2)
- MMP9 (matrix metallopeptidase 9)
- SGK1 (serum/glucocorticoid regulated kinase 1)

Score 0.1 to 0.3 (22):
NGF BDNF IL1B IGF1 MPZ NGFR TNF TRPA1 BAD BDKRB1 CNR1 MAPK14 NRG1 MBP NTRK1 PTGS2 SREBF1 TGFB2 TGFB3 BECN1 HHIP LRRK2

Score below 0.1, mostly text-mined (106):
VEGFA GABPA NFE2L2 APOE PARP1 EPO GSTM1 GSTT1 MTHFR NPY ST3GAL4 TNFSF11 SIRT1 AGER ALB ALOX15 XIAP ATP1A1 HCN2 C3 CAV1 CCR8 COL11A2 CSF3 CYBB
ACE DECR1 DPYSL2 ENO2 EPOR ACSL1 FOXO3 MTOR GAP43 GLO1 GPX1 GRB2 GSTP1 HMOX1 AGFG1 HSPB1 HSPB2 IGF1R IGFBP5 IL6 IL10 LPO MFAP4 MIF NOTCH1
TNFRSF11B PDE4A PGF SERPINE2 PLAT PMM2 PRKCD MAPK3 PSMD9 PTPN1 RELA ROS1 RPS19 CCL1 SHH SLC6A6 SMPD1 SOD2 THBD TKT TLR5 TTR TXN UCP2 UCP3
VDR TRPV1 SCG2 IRS2 RNMT RIPK1 NRP1 HSPB3 DCAF1 TXNIP PPARGC1A PNPLA6 NFASC DIANPH ARIH1 DUOX2 NOX4 GAL DUOX1 STAP2 KIDINS220 SEMA6A FTO TMX1 RPAIN
COL6A5 MIR155 MIR199A1 MIR199A2 MIR25 MIR499A

UMLS: C0011882
